SIROLIMUS
Homo sapiens, DGIdb

Targets (56):
- TP53 (tumor protein p53): NCI
- ERBB2 (erb-b2 receptor tyrosine kinase 2): CIViC
- ALK (ALK receptor tyrosine kinase): JAX-CKB
- PLAU (plasminogen activator, urokinase): NCI
- ITGAL (integrin subunit alpha L): NCI
- PIK3CA (phosphatidylinositol-4,5-bisphosphate 3-kinase catalytic subunit alpha): CIViC, JAX-CKB, NCI
- PIM1 (Pim-1 proto-oncogene, serine/threonine kinase): NCI
- MMP1 (matrix metallopeptidase 1): NCI
- FGFR1 (fibroblast growth factor receptor 1): JAX-CKB
- TCF7L2 (transcription factor 7 like 2): PharmGKB
- NR1I2 (nuclear receptor subfamily 1 group I member 2): PharmGKB
- OPRK1 (opioid receptor kappa 1): TTD
- FKBP4 (FKBP prolyl isomerase 4): NCI
- IL10 (interleukin 10): NCI, PharmGKB
- RPTOR (regulatory associated protein of MTOR complex 1): inhibitor; TALC
- FKBP1A (FKBP prolyl isomerase 1A): inhibitor; ChEMBL, DTC, GuideToPharmacology, TEND, TTD, TdgClinicalTrial
- DDIT3 (DNA damage inducible transcript 3): NCI
- EIF4E (eukaryotic translation initiation factor 4E): NCI
- ABCG2 (ATP binding cassette subfamily G member 2 (JR blood group)): NCI
- RPS6KB1 (ribosomal protein S6 kinase B1): NCI
- PGR (progesterone receptor): NCI
- IL15 (interleukin 15): NCI
- RB1 (RB transcriptional corepressor 1): JAX-CKB
- BAX (BCL2 associated X, apoptosis regulator): NCI
- PTEN (phosphatase and tensin homolog): CGI, JAX-CKB
- TGM2 (transglutaminase 2): NCI
- MAPK10 (mitogen-activated protein kinase 10): NCI
- CDKN2A (cyclin dependent kinase inhibitor 2A): JAX-CKB
- AR (androgen receptor): DTC
- IL17A (interleukin 17A): NCI
- NRAS (NRAS proto-oncogene, GTPase): JAX-CKB
- NF1 (neurofibromin 1): CGI, CIViC
- ABCB1 (ATP binding cassette subfamily B member 1): NCI
- RHEB (Ras homolog, mTORC1 binding): CIViC
- NOS1 (nitric oxide synthase 1): NCI
- IL7 (interleukin 7): NCI
- APC (APC regulator of Wnt signaling pathway): JAX-CKB
- WT1 (WT1 transcription factor): NCI
- RBL2 (RB transcriptional corepressor like 2): NCI
- ADAMTSL4-AS1 (ADAMTSL4 antisense RNA 1): NCI
- PRKAA1 (protein kinase AMP-activated catalytic subunit alpha 1): NCI
- HRAS (HRas proto-oncogene, GTPase): JAX-CKB
- MTOR (mechanistic target of rapamycin kinase): inhibitor; CGI, CIViC, ClearityFoundationClinicalTrial, DTC, DoCM, MyCancerGenome, TTD, TdgClinicalTrial
- STK11 (serine/threonine kinase 11): JAX-CKB
- DCN (decorin): NCI
- CTLA4 (cytotoxic T-lymphocyte associated protein 4): NCI
- FLCN (folliculin): CIViC
- FBXW7 (F-box and WD repeat domain containing 7): CGI, CIViC, JAX-CKB
- NFE2L2 (NFE2 like bZIP transcription factor 2): NCI
- DDC (dopa decarboxylase): NCI
- EGFR (epidermal growth factor receptor): CGI, CIViC, DoCM
- CRLF2 (cytokine receptor like factor 2): CIViC
- EML4 (EMAP like 4): JAX-CKB
- FGF2 (fibroblast growth factor 2): TdgClinicalTrial
- IGFBP1 (insulin like growth factor binding protein 1): NCI
- TSC1 (TSC complex subunit 1): CIViC
